Factor: Nfya (nuclear transcription factor-Y alpha)
Species: Mus musculus
Database: ChIP-Atlas target genes
Method: ChIP-seq peaks within 1 kb of the transcription start site, averaged over public experiments; at most 1,000 genes are listed

Genes ranked by mean peak score (1000):
Gm5165, Chlsn, Gatad2a, Gm51425, Tepsin, Ndufaf8, Abhd2, Prkaca, Sharpin, Maf1, Hspa5, Arrdc4, Canx, Ankrd54, Ube2c, Jpt2, Flad1, Zswim4, Osbp, Rab5b, G3bp1, Hnrnpc, Glrx5, Rfx1, Traf2,
Dnm2, Atp5f1b, Mis12, Derl2, Eif2ak3, Ppwd1, Cenpk, Tmem94, Cnot3, Tom1, Spryd3, Fbh1, Ankrd16, Nfatc2ip, Rbm27, Dolpp1, Sp2, Aars1, Ptbp1, Cnot1, Recql, Golt1b, Tnrc6b, Paip2b, Zfyve21,
Xrcc3, Opa3, Cdk2ap2, Kansl2, Zfp143, Hnrnpr, Aktip, Gm6712, Bmal1, Tcerg1, Got1, Rrbp1, Dcaf7, Stip1, Tbccd1, Dnajb11, Sarnp, Ormdl2, Eif4a1, Acyp1, Slc39a3, Herc2, Kdm4b, Txnip, Ap2a1,
Marchf3, Arid4a, Samd4b, Gmfg, Slc25a42, Nlk, Zfp654, Cggbp1, Ift140, Cramp1, Jpt1, Hjurp, A730008H23Rik, Ska2, Prr11, Fdft1, Khsrp, H2ax, Gins4, Lrch4, Sel1l, Manf, Txndc16, Gpr137c, Tfcp2,
Slc68a2, Cdr2, Calr, Zswim3, Acot8, Plag1, Diaph3, Tom1l2, Drc3, Slc35e1, Zfp960, Zfp687, Mrtfa, Snx32, Sdf2l1, Mxd1, Map3k3, Stil, Rab11b, Xab2, Pet100, Rplp0, Cdk5rap3, Hmgcs1, Mcm5,
Akap8l, Herpud1, Pwwp2a, Msmo1, Ensa, Ttc41, Hsp90b1, Coq8a, Nudt2, Kif24, Hmgcr, Stk11, Ift27, Ankhd1, Qtgal, Pin1, Srpra, Mphosph8, Foxred1, Camta1, H2az2, Mthfd1, Ticrr, Ubald2, Rnf5,
Nucb2, Trim45, Arf2, Maea, Nfe2l1, Kmt5c, Ttbk2, Npc2, Isca2, Cnnm2, Kmt5a, Atp5mc1, Cks2, Mpzl1, Anp32a, Golph3l, Bcas3, Tedc1, Spsb3, Nubp2, Os9, Tmem218, Sp1, Ruvbl2, Gys1,
Tle6, Stard4, Hnrnpl, Pank2, Ltn1, Pgd, Rpn2, Mroh8, Cotl1, Cyp2u1, Cyth2, Uvrag, Cnpy3, Tcf19, Cchcr1, Tmem97, Dcun1d4, Zfp869, Myh9, Ung, Stt3a, Mxd4, Etf1, Hsd17b7, Ehd4,
Srm, Pabpn1, Cdkn2d, Rab40c, Ogfod1, Nudt21, Cic, P4hb, Rab4b, Isoc2b, Atp5f1e, Rtn4, Pdpk1, Slf2, Katnb1, Nup133, Hyou1, Spring1, Rnft2, Pradc1, Cct7, Eif5, Zfp961, Rrp9, Parp3,
Far1, Mtmr4, Etv5, Ehbp1, Rab8a, Mlh1, Epm2aip1, Tecr, Gbf1, Rogdi, Nr2c2, Med4, Tesk2, Vcp, Msh2, Umad1, Rpa3, Zfp367, Ss18l2, Gatad2b, Anp32e, Per2, Prpf40a, Arl6ip6, Kif18b,
Actr1a, Pdp2, Rab3a, Pcx, Rad54b, Yju2b, Wdr19, Zfand2a, Ubn1, Slc25a3, Glyr1, Cit, Zfp574, Narf, Cabin1, Rspry1, Psme3ip1, Drosha, 6030458C11Rik, Ggct, Hnrnpab, Aph1c, Ncapd2, Mrpl51, Cebpg,
Rnf181, Ints3, Tle4, Slc25a28, Mrpl37, Cyb5rl, Pycr2, Nap1l4, Copz1, Tmbim6, Sptlc2, Hltf, Tmem60, Phtf2, Cenpf, Baz1b, Ivd, Fam76a, Actn1, H3c15, H3c14, Ehmt1, Kat6b, Gls, Megf9,
Hinfp, Pms2, Aimp2, Srgap2, Fam72a, Kctd9, Cdca2, Eri3, Incenp, Tubb4b, Hgs, Arl16, Sap130, Maco1, Lyrm7, Nup214, Bcl2l1, Psma2, Mrpl32, Elavl1, Ccnf, Dynll1, Mvk, Mmab, Rps6ka5,
Zmym2, H2ac19, H2ac18, Zfp691, Ncoa2, Chac1, Nherf1, Ip6k1, Glcci1, Hbp1, Cdc25c, Elac2, Dnajb5, Insig1, Coq7, Sde2, Psmb2, Fer, Ubxn6, Hdgfl2, Fmnl3, Add1, Zcchc17, Snrnp40, Lamtor4,
Pde6d, Cops7b, Anapc10, Abce1, Polr3h, Ankrd11, Crebrf, Atf7, Nup153, Cep68, Psph, Cct6a, Traf7, Dynlt2a2, Dynlt2a3, Spag7, Zbtb9, Msantd4, Grk6, Rcl1, Klhl25, Gpx4, Man1b1, Adissp, Ciart,
Hp1bp3, Pgp, Xpo1, Zmynd19, Ppp3ca, Ubr4, Gid4, Ankrd39, Actl6a, Aasdh, Fkbp5, Zranb1, Rragc, Nipsnap2, Pdia6, Kif1b, Ap3m2, Arl6ip1, Gm10778, Ilf2, Cep85, Sun1, Rnf26, Tprn, Oip5,
Nusap1, Cyb5a, Sack1d, Tomm40, Dcaf11, Tent5b, Asf1b, Slc46a3, Rfwd3, Rbx1, Pdp1, Osbpl2, Gan, Tmem217, Tbc1d22b, Nrdc, Pla2g6, Klhdc10, Rfx2, Hmgb2, Dusp10, 1700056E22Rik, Txnl4a, Naa12, Ppm1b,
Mtor, Rpusd3, Prkcsh, Odad3, Ttk, Tpcn1, Selenos, Drc10, Smndc1, Pan2, Dnajc30, Bud23, Hspa2, Rbm15, Fam76b, Cep57, Sqle, Swsap1, Mvd, Mpv17l2, Cyld, Dcaf15, Zdhhc24, Actn3, Get4,
Cdca8, Airim, Klf6, Hapstr1, Gins2, Cuta, Tsacc, Cep131, Cct3, Wdr45b, Gng7, Tcte3, Sfpq, Zmym5, Actr2, Ect2, Hdac4, Blm, Saxo6, Zdhhc16, Exosc1, Pxmp4, Pip4p1, Rpl13a, Cirbp,
Ranbp2, Gna12, Mroh1, Ermardl2, Elovl5, Srebf2, Hsd17b12, Prdm9, Ppp6r3, Slc11a2, Wfs1, Ssna1, Anapc2, Klf10, Coq10b, 6430571L13Rik, Bub1, Isoc2a, Ermard, Cdk11b, Nol6, Epb41, Top2a, Tbc1d10a, Cds2,
Gas2, Fancf, Nabp1, Wbp1, Cycs, Atp5mc2, Supt20, Rpusd1, Chtf18, H2az1, Fam204a, Ibtk, Brip1, Osbpl9, Rab3gap2, Nucleolin, Samtor, Ncdn, AU040320, Elavl2, Fnip1, Ccdc61, AW549877, Glce, Tada2b,
Iars1, Cfap184, Ybx1, Psmb3, Fryl, Kpnb1, Ddost, Pdhb, Cnnm3, Cblb, Mbd3, Rnf13, Zbtb5, Agfg2, Fam185a, Ccdc146, Slc25a25, Smyd4, Rpa1, Chchd2l2, Pigyl, Homez, Med13, Orc2, Epha7,
Rtraf, Med21, Creb3l2, Shmt1, Casp8ap2, Sugp2, Sgo1, Armc6, Ddx39a, Esyt2, Prpf8, Aen, H2aj, Abhd17b, 1110059E24Rik, Lztfl1, Ppp2r5e, Dnajb1, Ndufa2, Ik, Pias4, Gm12258, Dynlt1b, Lmbr1l, Fnbp4,
Stat3, Gtpbp1, Mtfr2, Cdkn3, Dnpep, Ier5, Mcm10, Kifc1, Troap, Ccnyl1, Pacsin2, Ngdn, Jup, 1810055G02Rik, Mki67, Lbr, Sdhaf1, Aspm, Dnajc3, Mtmr14, Wbp1l, Trp53bp1, Mterf2, Creld2, Alg12,
Miga2, Atxn3, Arid3b, Dgcr8, Stat2, Ssr3, Zfp68, Tbcb, Polr2i, Nxt1, Per3, Cry2, Rpl36al, Mgat2, H3f3b, Evi5l, Kctd7, Zfp513, Kbtbd8, Zranb3, R3hdm1, Tle1, Rbm4, Hspa8, Eprs1,
Mapk9, Elmo2, Map2k1, Upf1, U2af1, Oaz1, Leng1, Glo1, Mex3c, Dnajb9, BC031181, Nck1, Cops3, Gsk3b, Amd2, Amd1, Rassf7, Ttf2, Nemp1, D3Ertd751e, Cdc25a, Mmut, Cetn3, Cenpq, Map3k14,
Mmd, Tcp1, Mrpl18, Trappc11, Rwdd4a, Hk2, Ptma, Fmn1, Zdhhc5, Dcp2, Zswim1, Tomt, Lamtor1, Immp1l, Elp4, Slc26a2, Cep192, Wdr62, Ccnl2, Spc24, Pi4k2a, Rapgef1, Ddit4, Shc1, Sertad2,
Cks1b, Abca7, Magi3, Trim26, Pik3r3, Usp22, Zfp930, Mns1, Sacm1l, Naglu, Gle1, Usp1, Fkbp8, Prc1, Slc25a19, Cep152, Ints11, Cptp, Tdrkh, Pnpla7, Mrpl41, Ndufaf2, Fam117a, Slc41a1, Ralgapa2,
Kdm4a, Pdia4, Pard6b, Rlf, Cdv3, Calu, Mis18bp1, Wdr89, Poc5, Otud6b, Tprg1l, Fam222b, Mylip, Sfxn2, H2bc7, H2ac7, Arl3, Adpgk, Sh3glb1, Phf7, Fth1, Bap1, Skic8, Scai, E2f8,
Ints7, Dtl, Ppil4, Abcf2, Srrd, Hps4, Tango2, Tmx2, Rpa2, Pnkd, Med19, Aamp, Zbtb18, Swi5, Golga2, Zfp810, Zbtb3, Chchd6, Wdr25, Wars1, Cep295, Utp15, Ankra2, Mtch2, Mdc1,
Rbm14, Gm21992, Fbxw7, Snx8, Zfand4, Saraf, Zfpl1, Cdca5, Chchd2, Acap2, Arhgap26, Usp5, Ckap5, Cdca3, Lsm4, Dazap2, Ubp1, Sap30l, Zfp119a, Mlec, Mrpl2, Klc4, Serf2, Lrrc56, Hras,
Ermardl1, Mphosph9, Mtrfr, Hspa14, Cdnf, Rtf2, Derl3, Prmt5, Noc4l, Ddx51, Pja2, Pals1, Dbp, Zfp775, Uqcrfs1, Ube2f, Ilf3, Zfp526, Zfp706, Zfp120, Stard3nl, Adam10, Ndel1, Rbm42, Ankrd28,
Isca1, Cep41, Paf1, Med29, Cep20, Zdhhc13, Ezh2, Faap24, Dhcr7, Ipo5, Wbp11, BC049715, Alkbh7, Tars2, Lonp1, Catsperd, Hmgb1, Uap1, Tmtc4, Chka, Maml1, Calm3, Id2, Pnn, Pdcd11,
Atp5mk, Cat, Herc4, Ppfibp1, Hycc1, Zfp39, Ficd, Dlgap5, Gpr108, Zfp868, Dact3, Armc1, Rgs9bp, Ankrd27, Dctn4, Ankrd50, Zfp472, Otub2, Casp2, Btg1, Tigd3, Zfp119b, Slc20a1, Hint2, Ube2s,
Hif1a, Zfand6, Exd1, Chp1, Usp36, Tpp2, Dhx35, Grpel1, Lrrc45, Cenpx, Cdkl2, Rbm4b, Metap1, Zfp959, Ghitm, Ccdc66, Fdxr, L2hgdh, Hat1, Dmac2l, Tars1, Kifc5b, Cables2, Rpl9, Lias,
Uhrf1, Slc30a6, Ckap2l, Adrm1, Nudcd2, Hmmr, Sirt2, Nfkbib, Sec23a, Wasf2, Mpc2, Dcaf6, Rab10, Rcor1, Mcm3, Pcna, Spag9, Tysnd1, Tgfbr1, Vcl, Aldh3a2, Med30, Ankzf1, Nf2, Eif4g2,
Gmcl1, Mospd3, Cstf3, Ywhaq, Gpam, Ftl1, H3c8, Sec23b, H2bc24, H2bc23, H2ac24, H2ac23, Trim24, Ssu72, Gtf2ird2, Baiap2, Nfyc, Wee1, Psma3, Arl4a, Palb2, Dctn5, Serac1, Gtf2h5, Mprip,
Foxo1, Ccna2, Cap1, Stx6, Higd1a, Tnrc6c, Meak7, Atp6ap2, Terf1, Trp53inp1, Atf2, Rabl3, Gtf2e1, Asph, Ube2t, Xpo5, Polh, Klf5, Fam117b, Nufip1, Gpalpp1, Ppm1k, Eif4e, Usf3, Prkdc,
Myh10, Mcm4, Appl1, Rad23b, Pnpo, Hsf2, Uqcc5, Sar1a, Chchd3, Tpmt, Kdm1b, Frmd5, Pms1, Ormdl1, Senp2, Ilrun, Top2b, Actr1b, Lman2l, Ttll5, Osbpl8, Erg28, Me2, Tmem126b, Nsun6,
Arl5b, Akr1e1, Lss, Atp7b, Alg11, Ahcyl1, Stard7, G3bp2, Sars2, Mrps12, Mettl23, Mturn, Zc3h18, Sfxn5, Nup107, Ebag9, Phkg2, Stard9, Pigf, Cript, Polr1d, Lnx2, Sumo2, Slc38a10, Rhob
